PMC3942504 F1
Homo sapiens, Enrichr library PFOCR Pathways 2023

Study: PMC3942504
Set type: genes read from a pathway figure of a published paper
Resource: https://pfocr.wikipathways.org/

Genes (12):
BCL6, CD28, CXCR5, FOXO1, ICOS, IFNG, IL21, PHLPP2, PTEN, STAT1, STAT3, STAT4
